Organism: Caenorhabditis elegans
Source: Gene Ontology annotations
Aspect: biological process
Evidence codes: IDA direct assay; IEA electronic annotation; IMP mutant phenotype

Genes annotated directly (4):
- msp-38 (Major sperm protein 38): involved in, IDA PMID:11251118; IEA
- msp-77 (Major sperm protein 77/79): involved in, IDA PMID:11251118; IEA
- msp-79 (Major sperm protein 77/79): involved in, IDA PMID:11251118; IEA
- stim-1 (Stromal interaction molecule 1): involved in, IMP PMID:16966474

Genes annotated directly: involved in, IEA (29):
msp-10, msp-113, msp-142, msp-152, msp-19, msp-3, msp-31, msp-32, msp-33, msp-36, msp-40, msp-45, msp-49, msp-50, msp-51, msp-53, msp-55, msp-56, msp-57, msp-59, msp-63, msp-64, msp-65, msp-76, msp-78,
msp-81, Y59E9AR.1, Y59E9AR.7, Y59H11AM.1

GO term: positive regulation of smooth muscle contraction
Any process that activates or increases the frequency, rate or extent of smooth muscle contraction.
Identifier: GO:0045987
Synonyms: up regulation of smooth muscle contraction; up-regulation of smooth muscle contraction; upregulation of smooth muscle contraction
Parent terms: is a regulation of smooth muscle contraction; is a positive regulation of muscle contraction
Regulates: positively regulates smooth muscle contraction
